# unc-120 (Serum response factor homolog)

Organism: Caenorhabditis elegans
Source: GTRD 18.06
Method: at least one ChIP-seq meta-cluster of the factor in the promoter, -1000 to +100 bp from the transcription start site

Bound genes (168):
Y105C5A.1272, Y37A1B.333, drr-2, T21B4.t1, B0365.10, T28B4.14, bet-2, atad-3, W03G11.t1, apb-1, Y37A1B.332, gcy-33, linc-8, rpl-3, mrg-1, cyc-2.1, sec-61.G, T28B4.t1, F42C5.14, twk-5, hlh-1, sls-2.2, D1046.6, R01H5.t1, Y43F8C.22,
ZK994.t2, dog-1, K10H10.11, C04C11.8, F32D8.7, hmg-1.1, F57F5.7, K09A11.t1, T19B4.9, T06C12.16, ZK265.10, F44E5.4, Y37A1B.337, Y37A1B.335, R04D3.t3, F54C9.14, cdc-48.1, R01H5.2, K01G5.10, sod-2, sin-3, hach-1, F26F4.8, tub-2, sup-5,
F44E7.17, plrg-1, K08E7.12, Y37B11A.3, wrt-3, C17C3.22, mdt-19, C33G3.t2, dhs-8, C51F7.4, F33H2.2, F42C5.16, F44E5.5, W03C9.9, Y37A1B.336, F32D8.13, mir-1, rpn-13, lin-66, Y39G8B.2, ZC247.6, algn-13, T21B4.19, mir-56, ZC455.14,
F38E11.14, alg-5, 21ur-3045, mir-52, mir-51, K11H12.13, C33G3.12, M02F4.12, iff-2, spcs-2, ZK484.9, C04G6.12, Y48B6A.23, C14F11.14, rpl-18A, set-16, sir-2.2, T06H11.17, Y48B6A.18, gbas-1, F09A5.11, citk-1, T13C5.6, R151.1, F54C9.12,
ZC455.t1, mdt-1.2, nos-3, T06H11.18, tasp-1, F25E5.1, D1046.11, Y53C12B.1, K08E7.11, F44E7.4, mir-55, rte-1, R10D12.13, atx-2, hyls-1, EGAP1.4, lit-1, F53A9.11, cpr-9, R151.14, C06A1.9, eat-6, R04D3.t2, B0334.12, mrps-28,
sma-9, K08E7.t1, 21ur-11384, rpl-15, nrde-2, his-68, D1046.t1, tnt-2, ZK994.7, K11H12.8, mir-90, rpr-1, T06H11.t2, ZK484.10, ecps-1, C17C3.23, unc-54, K10H10.14, scpl-3, srh-89, mir-54, ZC247.2, B0523.6, sre-23, sym-4,
hpo-9, T21B4.18, F57F5.t1, nhr-40, Y17G9B.5, M106.6, Y105C5A.1268, hgap-2, mir-67, K11H12.12, dpy-23, nmad-1, T19B4.8, M02F4.t1, M02F4.t2, F36H1.17, C51F7.3, his-67
